Organism: Caenorhabditis elegans
Source: WormEnrichr library Phenotypes WormBase 2018
Set type: genes associated with a phenotype

Genes (87):
- nca-2 (Ion transport domain-containing protein)
- 21ur-8078 (ncRNA)
- acr-7 (Acetylcholine receptor subunit alpha-type acr-7)
- unc-44 (AO66 ankyrin;Ankyrin-2;Trans-sialidase;UNC-44;ZU5 domain-containing protein)
- 21ur-5158 (ncRNA)
- unc-1 (Band 7 domain-containing protein;Protein unc-1)
- unc-30 (Homeobox domain-containing protein;Homeobox protein unc-30)
- egl-47 (putative G-protein coupled receptor egl-47)
- gly-2 (Alpha-1,6-mannosylglycoprotein 6-beta-N-acetylglucosaminyltransferase)
- T14B1.1 (DUF4116 domain-containing protein)
- unc-101 (AP-1 complex subunit mu-1-I;MHD domain-containing protein)
- egl-14
- 21ur-2262 (ncRNA)
- unc-108 (Ras-related protein Rab-2)
- sma-3 (Dwarfin sma-3)
- 21ur-14100 (ncRNA)
- unc-80 (Protein unc-80)
- ins-3 (putative insulin-like peptide beta-type 3)
- unc-77 (Sodium leak channel NALCN)
- egl-15 (Myoblast growth factor receptor egl-15;receptor protein-tyrosine kinase)
- F54E4.4 (ShKT domain-containing protein)
- unc-55 (Nuclear hormone receptor unc-55)
- unc-122 (Olfactomedin-like domain-containing protein)
- srp-8 (Serpin domain-containing protein)
- unc-60 (Actin-depolymerizing factor 2)
- egl-31
- npr-12 (G-protein coupled receptors family 1 profile domain-containing protein)
- npr-13 (G-protein coupled receptors family 1 profile domain-containing protein;G_PROTEIN_RECEP_F1_2 domain-containing protein)
- unc-31 (Calcium-dependent secretion activator)
- rab-3 (Ras-related protein Rab-3)
- egl-6 (G-protein coupled receptors family 1 profile domain-containing protein)
- egl-10 (Regulator of G-protein signaling egl-10)
- gpb-2 (Guanine nucleotide-binding protein subunit beta-2)
- asic-1 (Degenerin-like protein asic-1)
- unc-103 (Cyclic nucleotide-binding domain-containing protein;Potassium voltage-gated channel unc-103)
- pkc-1 (Protein kinase C;Protein kinase C-like 1B)
- unc-86 (Transcription factor unc-86)
- egg-5 (Inactive protein-tyrosine phosphatase egg-5)
- hcf-1 (Host cell factor homolog hcf-1)
- 21ur-4260 (ncRNA)
- flp-20 (FMRF-Like Peptide)
- nlp-1 (Neuropeptide-like protein 1)
- acd-5 (DEgenerin Like)
- egl-24
- egl-8 (1-phosphatidylinositol 4,5-bisphosphate phosphodiesterase;1-phosphatidylinositol 4,5-bisphosphate phosphodiesterase beta egl-8;Phosphoinositide phospholipase C)
- flp-1 (SQPNFLRF-amide)
- egl-46 (Transcription factor egl-46)
- egl-50
- mir-124 (ncRNA)
- npr-9 (Galanin-like G-protein coupled receptor npr-9)
- egl-18 (Putative transcription factor egl-18)
- npr-20 (Thyrotropin-releasing hormone receptor)
- acc-4 (Acetylcholine-gated ion channel acc-4;Ligand-Gated ion Channel)
- trpa-2 (Ion_trans domain-containing protein)
- unc-16 (JNK-interacting protein)
- unc-89 (Muscle M-line assembly protein unc-89)
- ins-18 (INSulin related)
- unc-69 (Short coiled-coil protein;Short coiled-coil protein homolog)
- egl-49
- unc-14 (RUN domain-containing protein)
- flp-13 (SPSAVPLIRF-amide)
- egl-11
- 21ur-4646 (ncRNA)
- C38D9.2 (RING-type domain-containing protein)
- trpa-1 (Ion transport domain-containing protein;Transient receptor potential cation channel subfamily A member 1 homolog)
- egl-23 (Potassium channel domain-containing protein)
- egl-5 (Homeobox protein egl-5)
- unc-8 (Degenerin unc-8)
- unc-68 (Ryanodine receptor)
- ins-2 (putative insulin-like peptide beta-type 2)
- egl-37
- unc-116 (Kinesin heavy chain)
- C29E6.8 (ncRNA)
- egl-1 (Programmed cell death activator egl-1)
- ins-27 (INSulin related)
- jnk-1 (Stress-activated protein kinase jnk-1)
- sng-1 (Synaptogyrin homolog 1)
- 21ur-7268 (ncRNA)
- sma-2 (Dwarfin sma-2;MH2 domain-containing protein)
- unc-79 (Uncoordinated protein 79)
- dpy-20 (Protein dumpy-20)
- npr-10 (G-protein coupled receptors family 1 profile domain-containing protein)
- unc-98 (Zinc finger protein unc-98)
- mec-10 (Degenerin mec-10)
- snf-5 (Sodium-dependent transporter snf-5)
- ins-25 (INSulin related)
- ins-4 (putative insulin-like peptide beta-type 1)

Set: forward point velocity decreased WBPhenotype:0002321
